Organism: Sus scrofa
Source: Gene Ontology annotations
Aspect: molecular function
Evidence codes: IBA biological aspect of ancestor; IEA electronic annotation

Genes annotated directly (1):
- PRODH2 (proline dehydrogenase 2): enables, IBA; IEA

Further genes annotated to more specific terms (3):
AIFM2, ETFDH, PRODH

GO term: oxidoreductase activity, acting on the CH-NH group of donors, quinone or similar compound as acceptor
Catalysis of an oxidation-reduction (redox) reaction in which a CH-NH group acts as a hydrogen or electron donor and reduces quinone or similar compound.
Identifier: GO:0016649
Parent terms: is a oxidoreductase activity, acting on the CH-NH group of donors
Child terms with annotated genes: electron-transferring-flavoprotein dehydrogenase activity (2); proline dehydrogenase activity (2)
